GO term: SBF transcription complex
Species: Candida albicans SC5314
Database: Gene Ontology annotations
Description: A protein complex that binds to the Swi4/6 cell cycle box (SCB) promoter element, consensus sequence CRCGAAA, and activates transcription during the G1/S transition of the cell cycle. In Saccharomyces, the complex contains a heterodimer of the DNA binding protein Swi4p and the activator Swi6p, and is associated with additional proteins known as Whi5p and Msa1p.
Identifier: GO:0033309
Synonyms: SBF complex
Parent terms: is a RNA polymerase II transcription regulator complex
Aspect: cellular component
Evidence codes: IBA biological aspect of ancestor

Genes annotated directly: part of, IBA (4):
- SWI6 (transcriptional regulator)
- MBP1 (transcription factor)
- SWI4 (SBF complex DNA-binding subunit)
- CAALFM_C205860CA (uncharacterized protein)
